Factor: xrn-2 (5'-3' exoribonuclease 2 homolog) (part 1 of 2)
Species: Caenorhabditis elegans
Database: GTRD 18.06
Method: at least one ChIP-seq meta-cluster of the factor in the promoter, -1000 to +100 bp from the transcription start site

Bound genes (3212):
apb-1, iff-2, fust-1, F22B7.t3, ttr-41, C06A6.2, ucr-2.2, sucl-1, pfd-6, C18D11.3, tin-9.2, WBGene00017953, F55C10.8, C37A2.t1, F54C9.16, T23F6.3, dyn-1, mir-2, mir-64, F29B9.11, 21ur-8889, cpr-9, Y71G12B.44, K02C4.8, F31E8.8,
sqd-1, Y82E9BR.3, F47B10.11, eif-3.I, F47D12.9, F28C10.3, Y7A9D.63, kle-2, ZK154.5, C02B4.9, twk-5, rpsa-1, C17G10.14, C04G6.2, cert-1, T23F11.10, xpo-1, H08J11.5, cbp-3, 21ur-15257, hsp-110, F08F1.19, Y41D4B.4, Y55F3BR.9, eat-6,
F34H10.7, W09G10.t3, H06A10.t1, prmt-5, Y48G8AL.16, mif-4, 21ur-10803, R31.2, W03G11.t1, K02A4.11, mdt-19, idha-1, egl-44, 21ur-8653, F26E4.16, F10G7.9, latd-1, rpl-31, pbs-2, linc-27, Y22D7AL.t3, Y43F8C.22, nduv-3, cec-5, F31E8.13,
21ur-2637, C33G3.12, K03C7.8, mel-26, 21ur-9795, T21C12.9, baf-1, Y57A10A.13, C14A11.9, rsl-24D1, T22C1.1, F01G12.t1, sop-2, sftb-6, Y71F9AL.21, sls-2.3, C09H10.13, emre-1, T21G5.7, adss-1, atad-3, mir-80, F29F11.15, K02D7.8, fdx-2,
F59C12.t2, tctn-1, ubc-9, C34B4.2, Y116F11A.9, sftb-1, edc-4, R11.t2, C07H6.17, 21ur-2469, 21ur-15099, kin-29, K08E7.11, che-6, F10E9.5, rsp-5, F44E7.4, C08F8.13, Y53F4B.47, his-42, 21ur-8908, rpl-35, unc-84, rps-3A, T24A11.8,
R10E4.1, cept-1, catp-6, T19C4.16, 21ur-1853, spig-12, nra-2, chmp-7, F47F6.13, pcaf-1, cup-14, exos-8, R12C12.6, 21ur-1815, Y43D4A.t2, col-117, pde-6, rocf-1, nse-4, Y71F9AM.7, F10E9.16, ztf-7, glit-1, T20F7.1, C24H12.4,
vps-2, fce-2, Y75B8A.31, Y105C5A.1268, par-2, gcst-1, syx-5, T07H6.t2, Y22D7AL.t4, Y65A5A.25, F01G10.10, rbm-39, madf-9, F08G5.t2, ran-1, M163.19, ZK1290.22, F14D12.10, 21ur-7991, nbs-1, W09B6.4, F54C8.7, riok-2, M03C11.3, bop-1,
F19H8.t1, Y87G2A.1, apm-1, F38E11.14, act-1, R04E5.13, pold-2, gcy-33, 21ur-12807, imp-2, nucl-1, W06H8.15, tag-267, anr-58, lro-1, C07H6.19, sqv-3, F13D11.7, Y51A2D.38, rsp-2, F10C1.17, ndx-6, rsp-6, K11H12.1, F35F11.4,
aqp-10, W05H12.4, C42D4.17, gut-2, T04A8.8, F09E5.3, akt-2, C24A11.13, C48C5.t3, R02D5.21, ttc-7, rde-4, atx-2, C14B9.10, F35H8.t1, mep-1, T20B12.11, D1086.3, ZK909.3, ceh-38, M57.t1, T09B4.t2, lin-23, Y51H7BR.9, Y38A10A.8,
srh-308, Y59A8B.24, 21ur-10058, unc-37, F28A12.7, cmk-1, sld-2, F17C11.4, 21ur-11836, F07H5.5, 21ur-10079, rps-14, slrp-1, C04C11.8, C23G10.7, cacn-1, 21ur-8870, F38E11.25, ZK593.13, C16H3.6, F55G7.t2, sls-2.2, ZC47.8, 21ur-14027, col-145,
W09D6.10, C15C6.5, dnj-11, his-67, lin-9, K03B8.18, F08G5.3, met-1, DL2.2, gid-8, his-72, K07A1.t1, Y7A9D.65, R151.12, osgn-1, T14F9.13, Y22D7AL.4, B0393.12, Y73B3A.23, C14B9.13, ile-2, T05B11.10, ymel-1, imb-2, 21ur-14111,
21ur-6241, C32A3.5, phb-2, dod-3, Y37A1B.332, mom-1, K11H12.12, 21ur-6715, jmjd-4, F57C2.5, B0365.10, Y53C12B.1, F40F12.9, Y24D9A.7, H08J11.t5, C51E3.12, F32D8.14, rpl-6, his-47, W04D2.7, spe-46, kgb-1, vps-13D, T14G8.3, cey-1,
rfp-1, T22F3.t3, B0350.t1, T03G6.t1, gda-1, ceh-20, sgt-1, F54D5.7, Y65A5A.t1, ccch-1, C02B4.11, R04A9.t1, hrpa-1, adh-5, C08E8.12, T28F4.7, gsy-1, ZK643.9, cas-1, B0491.6, W09D6.t2, Y111B2A.34, D2023.12, T28F4.1, rps-10,
21ur-14662, C06G1.11, F57G8.12, rab-7, abhd-3.2, pabp-2, W02C12.4, enee-1, C17H12.35, Y53F4B.9, ZK973.11, pfkb-1.1, epn-1, Y38F2AL.8, lsm-6, rfth-1, 21ur-11557, Y71G12B.13, zipt-13, F52H2.14, ZK154.t4, F55A11.4, sec-24.1, Y47D7A.17, mrpl-12,
nduf-11, ZK1290.5, metl-1, crh-2, lin-54, rpl-18, cct-1, Y105C5A.1272, wshc-2, C47E8.11, ubc-7, 21ur-6496, Y37A1B.333, 21ur-138, eef-2, F35A5.8, chp-1, rpn-5, Y54G2A.44, cul-3, etr-1, usp-4, mex-1, W01D2.3, cdc-6,
K10B2.4, lst-5, 21ur-9930, 21ur-2842, ego-1, Y53F4B.48, 21ur-1722, arid-1, vps-51, 21ur-13, F55A11.11, ZK994.7, W06H8.13, nfki-1, C08H9.16, C39F7.5, W03H9.2, bus-12, mekk-3, dlk-1, T24B8.12, C04A2.t1, dpyd-1, sls-2.8, F27D4.4,
LLC1.120, F25H2.15, lin-66, oga-1, eef-1B.1, F31E8.17, F30A10.9, R04F11.5, uggt-1, F44E7.13, 21ur-6072, srf-2, aex-1, set-21, F25F6.t2, T06A4.3, F33D11.15, acdh-1, fld-1, lst-4, T07H6.t1, zyg-11, C13G3.9, cts-1, ztf-8,
T07F12.8, Y17G9B.5, manf-1, cox-5A, F42A10.t1, T26A8.4, T12G3.2, hyl-1, Y82E9BR.t1, C02F5.15, T25E4.3, B0511.17, T02G6.12, K08F4.3, aco-1, usp-39, C06A6.14, C47E8.t1, C08B11.13, ipla-2, plk-2, C53C7.t3, 21ur-6997, wht-7, gsp-2,
Y38F2AR.16, T06G6.15, vps-26, nhr-58, H08J11.t3, rpr-1, WBGene00021803, czw-1, 21ur-1984, 21ur-3250, nhr-47, 21ur-9015, swp-1, F46F2.12, rps-20, cnnm-2, Y67A10A.14, aars-2, T06H11.t2, F16A11.5, uda-1, sms-2, eef-1B.2, gst-42, T08B2.13,
atf-4, C28G1.t1, zip-4, F08G2.10, hsp-60, W01H2.11, Y41C4A.22, usp28, C53B7.8, famh-136, hel-1, K04G7.1, 21ur-11634, atg-9, Y97E10C.1, unc-14, dnj-28, vnut-1, F40F9.15, tom-1, otub-2, vps-37, scpl-3, xpo-3, F49C5.t2,
kin-1, cpt-2, C05C9.t2, R12E2.13, 21ur-6071, unc-62, Y37E3.29, F09E5.18, F12D9.t2, 21ur-14318, pinn-1, T04F8.7, R13A5.16, K01A12.9, T25C12.6, vab-10, F07H5.13, F25H8.11, T06D8.17, cye-1, ccz-1, cct-5, asg-2, Y34B4A.13, nduc-2,
cgp-1, wdr-46, thum-3, rps-16, nhr-49, fbxb-58, Y23H5B.10, spig-18, enpl-1, Y57A10A.14, eif-3.J, imb-1, wrb-1, C15C6.t1, T24B8.7, Y82E9BR.30, dif-1, nhr-114, atp-5, clh-5, set-4, R151.11, copb-2, T23G11.12, T06D8.10,
icd-2, ctsa-1.2, rheb-1, ZK632.4, ucp-4, mrpl-17, C01G8.10, T21H3.6, T19C3.11, D2030.2, T07A9.12, F44E7.5, mdl-1, T04C12.29, rte-1, T19A5.7, Y54G2A.65, 21ur-8108, F48E8.8, pcca-1, dbd-9, 21ur-501, nhr-104, C31C9.7, maa-1,
mrt-2, hrpk-1, C16A3.14, eif-3.C, vps-60, F02H6.t1, T06E8.6, C41C4.11, 21ur-15409, ZK829.13, 21ur-7143, W09D6.t1, mct-5, R10E9.3, F59A1.t2, 21ur-1247, ocrl-1, F13C5.2, Y73C8B.3, F36A2.9, F52C12.2, C54E4.5, F57F5.7, R03E9.7, pos-1,
T28B11.17, cfim-1, sph-1, Y73F8A.1162, tag-325, W08F4.16, R160.11, F17C11.24, 21ur-14207, prp-40, Y41E3.8, 21ur-14806, fbxa-90, T28D6.t2, mir-4934, 21ur-11705, puf-9, 21ur-6581, F15G9.t1, nhr-68, ogt-1, ntl-11, T28F12.1, atf-7, rpl-36,
F44E7.9, vha-12, T10B10.t2, F32D8.12, his-59, W04G5.8, ppk-3, nsf-1, F19C6.11, dpy-5, D2024.15, anr-52, cdc-14, 21ur-4612, knl-3, pab-2, ZK1128.10, hut-1, fbxl-2, F20D12.10, 21ur-8477, lev-9, F21D5.7, 21ur-10547, vdac-1,
ekl-4, C13C12.7, epg-7, rplp-2.1, Y71A12B.31, vha-15, F31F7.6, F13D12.11, F33C8.8, hmg-1.1, T13H2.9, F13H6.6, WBGene00021837, Y46E12BL.9, Y94H6A.5, F44E7.3, Y38E10A.24, F22D3.7, F57B10.16, C16B8.t3, calf-1, C24G6.10, glr-2, C16A3.15, cut-5,
pyp-1, R05D7.8, mdt-6, nath-10, rsp-1, mai-2, sup-5, nol-10, 21ur-10581, W04G5.16, W03F8.4, lin-4, 21ur-12039, rpl-41.2, F44E5.14, C04A11.t1, btbd-10, K11H12.13, madf-6, rpn-12, smu-1, K02D7.t1, F25H8.22, F26F4.14, sti-1,
T09B4.6, spc-1, ari-1.4, K07H8.14, R07E4.3, 21ur-10044, F10C1.18, dnj-13, cpg-1, cgt-3, crh-1, C18B12.9, F53G12.12, T20F10.2, intk-1, C44C10.11, C09B7.2, lsm-7, C06A8.16, sucl-2, F08G2.15, scc-2, 21ur-11384, rpl-17, F25F6.3,
C55B7.3, gtbp-1, bath-42, mir-53, agt-2, C14B9.14, C04A2.16, cyp-37B1, F56H11.11, T14F9.t1, nduf-9, C53C7.6, W08G11.6, T03F7.14, klp-18, mlt-7, T06E8.4, rbg-1, B0523.6, imb-3, rab-18, H06A10.3, Y53F4B.56, ahsa-1, gars-1,
ufbp-1, F29G9.19, C33B4.4, F25F6.t1, F13D11.9, hsp-16.2, clsp-1, F46H6.7, B0250.19, F54D8.7, mcrs-1, C11E4.8, ZK377.8, F31F7.5, ippk-1, F54F3.2, rps-21, F53C11.5, gtsf-1, B0395.3, F16G10.6, T26G10.1, mig-38, tbc-6, anr-20,
Y7A5A.18, T06H11.18, M163.13, C14B9.t2, 21ur-2635, C26F1.13, F41D9.t3, F56A12.10, R12B2.12, K02B12.11, vps-72, R186.3, cox-6C, sar-1, C07H6.15, F14B4.1, dsl-5, cyc-1, tos-1, W04D12.2, ndub-8, pld-1, Y48B6A.21, snr-3, 21ur-7280,
T04D3.t1, 21ur-7318, R13H4.13, ZK563.t1, nxt-1, ndab-2, try-3, imp-3, F26E4.14, nmat-2, F52C9.3, cct-7, mrps-21, K08D12.3, npp-12, cbp-1, T06G6.13, C33A12.4, dhs-8, tif-1A, F40B5.2, vha-1, C26B2.7, lgg-1, F46G11.19,
arx-7, rbm-12, myrf-1, ecps-1, bath-36, lpd-9, K10C3.10, T26A5.10, wrm-1, Y25C1A.8, R13H8.4, nas-4, Y97E10C.t1, sac-2, F54E7.11, B0280.21, K04B12.8, F44E5.16, mir-253, act-2, C04E7.7, Y106G6D.5, fkb-6, R03G8.4, 21ur-9766,
F44E5.5, akir-1, rsp-7, C29F3.7, ppw-1, T27A3.12, Y87G2A.18, W06H8.6, Y59E9AL.36, F28D1.13, T04D3.t2, mir-4920, CC8.2, nol-58, F56H6.2, F09B9.7, C36E8.11, azin-1, F56C9.10, T28F2.t1, C49F8.10, ZK816.3, Y65A5A.t2, lmd-2, 21ur-11090,
K07D4.2, H35N09.3, ZK816.9, 21ur-15050, gakh-1, mab-10, linc-2, mog-4, rpb-11, hyl-2, ugt-49, W02H3.t1, srv-1, rpl-35A, T27A3.9, mir-243, R12E2.18, K03C7.14, tag-151, Y111B2A.12, F47H4.2, pkc-3, malt-1, Y57G11C.1136, alg-2,
mir-354, col-20, ife-3, 21ur-12205, VF15C11L.1, sec-61.B, C26D10.4, kel-20, rpn-11, F07C6.5, Y57A10A.24, zfp-3, C34H4.5, tatn-1, reps-1, C28G1.10, F59A1.t8, F53C3.6, rpn-9, E02D9.1, mai-1, rfip-1, K03C7.6, 21ur-14023, 21ur-13467,
emb-1, 21ur-3824, T06H11.17, eef-1A.1, cel-1, rpl-39, smd-1, grld-1, aco-2, Y55F3AR.2, klf-1, C07A9.9, uncp-18, rpoa-1, R13G10.5, C12C8.t5, lmd-1, 21ur-8859, acs-1, ZK593.14, C18C4.17, Y111B2A.33, T24H7.6, F13H6.20, F12F6.17,
Y82E9BR.27, M106.6, T23G11.11, let-70, nhl-2, ZK285.2, ify-1, wdr-23, ergi-3, 21ur-12496, daf-31, cest-27, 21ur-13751, nas-36, cox-4, rbm-3.1, lsy-12, ceh-99, tram-1, lin-28, K01A12.t4, R04F11.2, Y51A2D.13, C17D12.5, 21ur-5470,
C34E11.9, romo-1, his-48, 21ur-3625, C02B4.13, sfxn-1.5, F10D7.5, Y73F8A.26, C25F6.12, 21ur-3718, T18D3.t1, kvs-3, ppm-2, lst-6, nhr-17, nlt-1, jun-1, chpf-1, F59B1.8, sls-2.5, T07D3.12, K08F8.8, C43G2.25, T25C12.8, 21ur-865,
21ur-8450, lin-13, lis-1, ipla-6, T08G5.3, picd-1, pak-2, mans-1, spat-2, unc-94, Y71G12B.37, seip-1, pqn-27, Y71H9A.9, chst-1, ppfr-1, K10C3.9, R03E9.6, F55A11.13, M117.12, lin-56, fshr-1, rde-12, C52B9.16, linc-48,
Y71G12B.30, R04E5.9, sdc-2, vha-8, F40F11.3, faah-2, 21ur-5229, mir-239.1, atg-18, lin-53, unc-16, phf-14, tsp-21, T28D6.15, F22E12.9, bcat-1, ztf-27, alh-12, pqn-87, 21ur-3160, his-24, C14F5.11, F14B6.t2, snu-13, tba-2,
eas-1, T05A12.4, sna-3, rpl-12, mars-1, tmbi-4, C28G1.t3, ngat-1, 21ur-8801, hrpu-1, ttr-37, osta-3, pqn-21, 21ur-8153, R07E3.4, C56G7.t1, ucr-2.1, Y73B6BL.273, F08G2.17, K07C10.2, C49H3.14, eef-1G, R09H10.11, F26F2.7, pdp-1,
Y38F2AR.17, C02B4.8, pnk-1, C26C6.14, mir-65, srh-16, T10B10.t1, 21ur-573, nhr-142, 21ur-5026, clec-53, idhb-1, C03A7.13, nosr-1, msp-52, gfi-3, his-68, T04C10.8, 21ur-10851, 21ur-2834, pri-2, trr-1, F14F7.6, W06D4.3, K10D2.10,
gpap-1, C02E7.6, H08J11.t4, rib-2, ZK822.t1, ZK6.8, Y22D7AL.17, T27E9.2, DL2.1, eat-16, skpo-2, Y116F11A.t1, ZK829.7, rps-27A, pph-5, T08A9.15, Y75B8A.49, ZK899.t1, F53G12.16, C37C3.2, ima-2, atm-1, F55A11.10, K02A6.3, F09E5.22,
fau-1, D1005.10, B0280.22, 21ur-2814, K08F4.14, rpl-23A.2, arp-11, chaf-2, ska-1, ubql-1, thum-1, T25G3.3, nol-56, F20D12.12, gcy-11, dnc-1, 21ur-9145, C50B6.3, D1046.6, T24B8.22, Y54G2A.45, Y77E11A.7, Y57A10A.38, ZK484.9, eri-5,
W01D2.9, 21ur-14718, WBGene00019359, mir-90, F45D3.9, swsn-6, F41A4.3, nhr-48, F18G5.6, Y39B6A.t9, hmg-1.2, Y54G11A.2, gtap-2, dhs-2, C06B8.t3, 21ur-10121, rbm-26, fbxa-3, ech-2, C24H10.2, unc-115, prp-19, hex-3, F09E10.10, F18A1.1,
aps-3, pud-3, T27A8.8, C03A3.2, T09F3.6, F10E9.23, thoc-7, simr-1, C41C4.9, lfe-2, K02C4.2, srh-89, grk-1, rfc-4, F46F2.9, K03C7.11, T20D4.13, nhr-85, wrt-3, K02A11.9, Y38F2AL.12, mdh-2, C56G7.4, F13H8.2, cdc-48.1,
M01H9.3, ubxn-2, C18A11.13, rpn-3, Y53C10A.17, snx-3, nex-2, rpl-7, R05D7.3, elof-1, Y54G11A.7, Y38F2AL.10, trpp-9, Y71H2AM.3, C29F7.3, lep-2, F13H6.25, cpsf-1, znf-782, ccdc-12, set-26, dcp-66, H08J11.13, his-3, F42C5.9,
K07C5.11, B0205.9, R107.5, K11D2.1, ZK973.1, aka-1, 21ur-6356, Y54G2A.t5, egg-5, C47C12.8, ZK899.10, C28G1.t2, CD4.14, F49D11.t1, 21ur-5152, F20D1.3, C32D5.8, pqn-59, T10B5.3, Y75B8A.23, F13G3.10, C06G1.15, T20B3.1, pbrm-1, C26E6.16,
rbm-7, snt-2, cmtr-1, tba-7, ZK858.6, eef-1A.2, hacl-1, spgt-1, C27H6.5, hrpu-2, C25B8.8, B0336.12, T05A12.3, H06I04.11, spsb-1, C34D10.1, Y53G8AM.8, F56F3.t1, C16D9.10, npp-6, nhx-5, C33G3.4, C34C12.8, rps-18, cyn-4,
Y15E3A.13, C41C4.15, Y105C5B.t4, lmn-1, D2096.7, lin-52, taap-1, F33C8.7, ZK892.3, lec-6, F39B1.t1, K02A4.9, Y105C5B.t1, unc-108, ufd-3, D2023.1, R04E5.14, linc-1, F25D7.9, zip-12, K10D2.5, ZC443.3, mdf-1, cdd-1, Y39B6A.5,
rnh-2, rps-24, D1007.20, R05G6.5, F15G9.t2, F46H6.12, ZK678.t2, 21ur-6657, rps-12, 21ur-6515, Y57G11C.1140, vha-11, tyms-1, tag-342, R08C7.16, F26H11.4, gck-1, tre-1, F36A2.7, rsd-3, Y37D8A.4, C27F2.9, C17C3.22, vps-39, Y105E8B.12,
atf-2, cdo-1, rpl-15, C04A2.11, 21ur-9242, K02G10.14, ZK836.3, pfd-1, tim-1, C09H10.11, 21ur-14944, xbp-1, F46G11.t1, F09F7.6, 21ur-15270, rpl-22, tebp-2, dlat-1, madd-3, nhr-135, wwp-1, K02A4.3, W07E11.1, mbk-1, H35N09.t1,
cox-6B, C52B11.5, lron-10, snpc-3.4, swsn-7, atp-2, adm-2, 21ur-1387, chk-1, eor-2, mnk-1, pigm-1, T26C11.t1, C18B2.4, gasr-8, F13H6.27, trcs-2, nduf-2.2, F45G2.12, C37H5.16, srz-97, F23D12.t1, bmy-1, K07E3.4, nbet-1,
C12C8.5, 21ur-3045, F10E9.7, W04C9.6, F21D12.3, mir-56, Y49F6B.9, zen-4, D1053.2, Y65B4BL.8, dap-1, T21B4.20, C37C3.9, lec-1, col-124, 21ur-14931, Y116F11A.8, rpa-2, lsy-13, T10C6.15, Y57G11C.3, W08E3.4, B0228.t1, srpa-68, F58D5.t1,
F01D5.12, ZC443.2, F01D5.14, C47E8.4, T16G1.7, C17D12.t1, smr-1, vha-13, dsl-7, M02F4.t2, pde-12, nos-3, F49D11.t2, fipr-17, pdi-1, fbxa-134, C17G1.12, F59G1.4, K04C2.3, rte-2, ZK899.1, smcr-8, C25F6.15, Y71F9AL.19, ZC449.10,
C10C6.8, T02E1.2, eif-1.A, C42D8.t1, rcor-1, nhr-203, K11H3.t2, F31E8.20, B0041.8, F41A4.t1, rpl-36A, C52E4.8, C06B8.15, Y71A12B.30, hmg-6, W07E11.7, C28A5.t2, K02G10.9, sdha-1, F56C11.3, T28D6.13, Y39A1A.29, F10C1.16, dhs-13, W06A7.4,
nxf-1, Y51A2D.26, R06C1.8, F17C11.21, C18A3.12, usp-3, F08H9.11, F44A2.10, D1009.t2, dnj-14, zip-3, F52H2.t1, linc-78, F33D11.t2, F47G4.9, tag-340, sup-6, mif-3, hxk-3, M03D4.78, F54D5.22, sel-10, F52B5.9, vps-4, F53F8.10,
syf-2, T06C12.16, F01G12.15, spcs-2, Y6B3B.15, immt-1, D2021.5, C15C6.3, mir-77, fkb-2, K09E9.5, sip-1, F43G6.3, Y38F2AL.11, F26F12.3, M28.13, erh-1, ech-5, let-721, ttr-48, vha-19, act-5, C01B9.5, F57B1.9, rab-14,
W05B2.8, vha-18, C07A12.19, hmgs-1, T24H10.11, linc-107, 21ur-12852, E01A2.8, jtr-1, 21ur-1113, F52H2.10, F52B11.2, acox-1.1, dnsn-1, ZK1290.20, T10B5.4, eif-2Bgamma, F11A1.t2, 21ur-8564, sri-5, F11A1.t1, C54H2.10, mcm-4, F14B4.t1, spe-9,
lias-1, F07H5.4, R02D5.23, hrg-1, taf-12, cwf-19L2, Y22D7AL.10, C10G8.9, tasp-1, Y37A1B.337, mab-7, 21ur-14678, phm-2, misc-1, F52C9.10, lelo-4, uba-2, F10E9.4, Y53G8B.t9, eea-1, ubc-12, fbxc-29, C17D12.15, 21ur-14981, D2021.6,
21ur-12798, M04B2.12, rps-8, mir-229, ints-4, F42D1.13, pph-4.1, ZK970.t2, C24F3.2, F52H2.11, 21ur-220, suf-1, mir-5595, Y56A3A.33, F36H1.17, F13H6.22, 21ur-6650, F49C5.15, mrpl-15, tag-266, Y22D7AL.6, mrpl-49, pqbp-1.2, K02F3.2, Y53G8B.3,
W06H8.12, 21ur-13318, mlcd-1, Y105E8A.13, Y48C3A.20, elmd-1, C09H10.19, trm-2A, F46B6.15, mrck-1, aip-1, 21ur-15384, C09G1.2, F46G11.11, cnt-1, lmtr-3, tufm-1, H21P03.8, mir-239.2, pqn-70, 21ur-14659, slc-25A42, hmg-20, F11A10.6, ubh-1,
rbpl-1, 21ur-12080, W09D6.5, ptr-14, Y71F9AL.9, F33H2.3, cpi-1, mob-1, top-2, C06G1.t1, W08G11.3, nasp-2, Y7A9D.66, mir-250, Y24D9A.10, his-61, F53F8.t1, ccf-1, 21ur-3995, asb-2, C29F7.t3, rab-5, F57F5.t1, rpl-29, gclm-1
